Organism: Escherichia coli K-12 MG1655
Source: iModulonDB, dataset modulome
Method: independent component analysis of an RNA expression compendium
Expression variance explained: 0.13%

Member genes:
- yahJ (b0324): putative deaminase with metallo-dependent hydrolase domain [Nucleotide transport and metabolism]
- yahK (b0325): aldehyde reductase, NADPH-dependent [Function unknown]
- yahN (b0328): putative amino acid exporter [Amino acid transport and metabolism]
- yahO (b0329): DUF1471 domain-containing protein YahO [Function unknown]
- prpR (b0330): DNA-binding transcriptional dual regulator PrpR [Transcription]
- codB (b0336): cytosine transporter [Nucleotide transport and metabolism]
- codA (b0337): cytosine/isoguanine deaminase [Nucleotide transport and metabolism]
- cynR (b0338): DNA-binding transcriptional dual regulator CynR [Transcription]
- mhpR (b0346): DNA-binding transcriptional activator MhpR [Transcription]

iModulon: UC-K12-4 iModulon
Function: Unknown
Category: Unknown
